retina layer formation
Homo sapiens, miEAA, miRPathDB GO Biological process mature

microRNAs (3):
hsa-miR-128-2-5p, hsa-miR-128-1-5p, hsa-miR-3162-3p
